Gene list: 16288009-Table2
Species: Homo sapiens
Database: Harmonizome dataset GeneSigDB Published Gene Signatures
Study: PMID:16288009
Link: http://genesigdb.org/genesigdb/signaturedetail.jsp?signatureId=16288009-Table2
Set type: PubMedID
Association: gene-PubMedID associations by PubMedID of publication reporting gene signature
Measurement: association by data aggregation

Genes (42):
ASCL1, BCL2, BNIP3, CDH2, CDK18, CGA, CLDN3, CX3CL1, CXCR4, DAP, DLK1, EFNB3, EPHB6, FGFR1, FOLR1, FOS, FOXO1, GADD45B, GAS1, GAS2L1, GATA2, GATA3, GH1, GH2, HLF,
ID1, ID2, ID3, ID4, IDH1, IGFBP3, JUNB, LHB, NBL1, NOTCH3, PIK3C2B, PITX1, PITX2, PRL, SMARCD3, SPOCK3, TLE2
